Organism: Mus musculus
Source: Gene Ontology annotations
Aspect: biological process
Evidence codes: IEA electronic annotation; ISO sequence orthology

Genes annotated directly (2):
- Tnf (tumor necrosis factor): involved in, IEA; ISO
- Ahcy (S-adenosylhomocysteine hydrolase): involved in, ISO

GO term: chronic inflammatory response to antigenic stimulus
A chronic inflammatory response to an antigenic stimulus. A chronic inflammatory response persists indefinitely during days, weeks, or months in the life of an individual.
Identifier: GO:0002439
Parent terms: is a inflammatory response to antigenic stimulus; is a chronic inflammatory response
